Organism: Homo sapiens
Source: Harmonizome dataset Pathway Commons Protein-Protein Interactions
Set type: interacting protein
Association: protein-protein associations from low-throughput or high-throughput protein-protein interaction data
Measurement: association by data aggregation

Genes (11):
SMAD2 NRAS SMAD9 SMAD3 RRAS HRAS BAMBI SMAD1 MAP3K7 FKBP1A MAP3K7CL

Set: GDF3
growth differentiation factor 3. The protein encoded by this gene is a member of the bone morphogenetic protein (BMP) family and the TGF-beta superfamily. This group of proteins is characterized by a polybasic proteolytic processing site which is cleaved to produce a mature protein containing seven conserved cysteine residues. The members of this family are regulators of cell growth and differentiation in both embryonic and adult tissues. [provided by RefSeq, Jul 2008] (NCBI Entrez Gene Database, 9573)
Link: http://www.ncbi.nlm.nih.gov/gene/9573
